peptidoglycan transmembrane transporter activity (GO:0015647)
Homo sapiens, miEAA, GO Annotations indirect mature

microRNAs (7):
hsa-miR-124-3p, hsa-miR-186-5p, hsa-miR-302b-5p, hsa-miR-4668-3p, hsa-miR-548c-3p, hsa-miR-302d-5p, hsa-miR-151a-5p
